acrodermatitis
Homo sapiens, Alliance of Genome Resources disease annotations

A dermatitis that selectively affects the hands and feet.

Identifier: DOID:2722
Synonyms: acrodermatitides; Acrodermatitis Papulosa Infantum; Acropapulo Vesicular Syndrome; acropapulo-vesicular syndromes; childhood papular acrodermatitides; Childhood Papular Acrodermatitis
Parent terms: is a dermatitis; is a Skin Abnormalities
Child terms with annotated genes: acrodermatitis enteropathica (1)
Evidence codes: IEP expression pattern

Associated genes (1):
- CCL20 (C-C motif chemokine ligand 20): marker, IEP PMID:17606602

Further genes annotated to more specific terms (1):
- SLC39A4 (solute carrier family 39 member 4)
